Organism: Homo sapiens
Source: Enrichr library CellMarker Augmented 2021
Set type: marker genes of a cell type
Resource: http://biocc.hrbmu.edu.cn/CellMarker/

Genes (18):
- AQP3 (aquaporin 3 (Gill blood group))
- CARTPT (CART prepropeptide)
- CHN2 (chimerin 2)
- EGR3 (early growth response 3)
- ENTPD2 (ectonucleoside triphosphate diphosphohydrolase 2)
- ETV1 (ETS variant transcription factor 1)
- ID2 (inhibitor of DNA binding 2)
- ID4 (inhibitor of DNA binding 4)
- LMO3 (LIM domain only 3)
- MEIS1 (Meis homeobox 1)
- MEIS2 (Meis homeobox 2)
- PAX6 (paired box 6)
- PTGFR (prostaglandin F receptor)
- SERTM1 (serine rich and transmembrane domain containing 1)
- SLITRK6 (SLIT and NTRK like family member 6)
- THSD7A (thrombospondin type 1 domain containing 7A)
- UBA2 (ubiquitin like modifier activating enzyme 2)
- ZNF506 (zinc finger protein 506)

Set: Pancreatic Polypeptide cell:Pancreas
